microRNA set: ACTR10
Species: Homo sapiens
Database: miEAA, NPInter mature

microRNAs (66):
hsa-miR-1226-3p, hsa-miR-1284, hsa-miR-1290, hsa-miR-130b-3p, hsa-miR-142-3p, hsa-miR-155-3p, hsa-miR-183-3p, hsa-miR-186-3p, hsa-miR-190a-5p, hsa-miR-190b-5p, hsa-miR-191-3p, hsa-miR-196b-3p, hsa-miR-216a-3p, hsa-miR-221-3p, hsa-miR-222-3p, hsa-miR-224-5p, hsa-miR-299-3p, hsa-miR-29a-3p, hsa-miR-29b-2-5p, hsa-miR-29c-3p, hsa-miR-302a-3p, hsa-miR-302b-3p, hsa-miR-302d-3p, hsa-miR-302e, hsa-miR-30b-3p,
hsa-miR-30d-3p, hsa-miR-30e-3p, hsa-miR-3120-3p, hsa-miR-3133, hsa-miR-3167, hsa-miR-330-3p, hsa-miR-335-3p, hsa-miR-34a-3p, hsa-miR-3666, hsa-miR-369-3p, hsa-miR-372-3p, hsa-miR-373-3p, hsa-miR-374a-3p, hsa-miR-374b-3p, hsa-miR-410-3p, hsa-miR-454-3p, hsa-miR-491-3p, hsa-miR-493-5p, hsa-miR-520a-5p, hsa-miR-520b-3p, hsa-miR-520c-3p, hsa-miR-520d-3p, hsa-miR-520d-5p, hsa-miR-520e-3p, hsa-miR-520f-3p,
hsa-miR-520g-3p, hsa-miR-520h, hsa-miR-524-3p, hsa-miR-526b-3p, hsa-miR-543, hsa-miR-545-3p, hsa-miR-548e-3p, hsa-miR-554, hsa-miR-569, hsa-miR-613, hsa-miR-625-3p, hsa-miR-636, hsa-miR-656-3p, hsa-miR-876-3p, hsa-miR-890, hsa-miR-944
